GO0005662 dna replication factor a complex
Homo sapiens, miEAA, miRWalk GO mature

microRNAs (23):
- hsa-miR-320b
- hsa-miR-935
- hsa-miR-21-5p
- hsa-let-7e-5p
- hsa-miR-339-5p
- hsa-miR-20a-5p
- hsa-miR-1301-3p
- hsa-miR-192-5p
- hsa-miR-19b-3p
- hsa-miR-31-5p
- hsa-miR-130b-3p
- hsa-miR-15a-5p
- hsa-miR-103a-3p
- hsa-miR-15b-5p
- hsa-miR-93-5p
- hsa-miR-106b-5p
- hsa-miR-320a-3p
- hsa-miR-484
- hsa-miR-615-3p
- hsa-miR-16-5p
- hsa-miR-92a-3p
- hsa-miR-26b-5p
- hsa-miR-1226-3p
